# kir2dl4

Organism: Homo sapiens
Source: Harmonizome dataset GeneRIF Biological Term Annotations
Set type: biological term
Association: gene-biological term associations from literature-supported statements describing functions of genes
Measurement: association by literature curation

killer cell immunoglobulin-like receptor, two domains, long cytoplasmic tail, 4. Killer cell immunoglobulin-like receptors (KIRs) are transmembrane glycoproteins expressed by natural killer cells and subsets of T cells. The KIR genes are polymorphic and highly homologous and they are found in a cluster on chromosome 19q13.4 within the 1 Mb leukocyte receptor complex (LRC). The gene content of the KIR gene cluster varies among haplotypes, although several "framework" genes are found in all haplotypes (KIR3DL3, KIR3DP1, KIR3DL4, KIR3DL2). The KIR proteins are classified by the number of extracellular immunoglobulin domains (2D or 3D) and by whether they have a long (L) or short (S) cytoplasmic domain. KIR proteins with the long cytoplasmic domain transduce inhibitory signals upon ligand binding via an immune tyrosine-based inhibitory motif (ITIM), while KIR proteins with the short cytoplasmic domain lack the ITIM motif and instead associate with the TYRO protein tyrosine kinase binding protein to transduce activating signals. The ligands for several KIR proteins are subsets of HLA class I molecules; thus, KIR proteins are thought to play an important role in regulation of the immune response. This gene is one of the "framework" loci that is present on all haplotypes. Alternative splicing results in multiple transcript variants. [provided by RefSeq, Jul 2008] (NCBI Entrez Gene Database, 3805)

Genes (21):
- LILRB4 (leukocyte immunoglobulin like receptor B4)
- IL15 (interleukin 15)
- IL2 (interleukin 2)
- KIR2DL4 (killer cell immunoglobulin like receptor, two Ig domains and long cytoplasmic tail 4)
- DNMT3A (DNA methyltransferase 3 alpha)
- PRF1 (perforin 1)
- KIR3DP1 (killer cell immunoglobulin like receptor, three Ig domains pseudogene 1)
- CD70 (CD70 molecule)
- KIR3DL3 (killer cell immunoglobulin like receptor, three Ig domains and long cytoplasmic tail 3)
- KIR3DL2 (killer cell immunoglobulin like receptor, three Ig domains and long cytoplasmic tail 2)
- HLA-G (major histocompatibility complex, class I, G)
- DNMT1 (DNA methyltransferase 1)
- KIR3DL1 (killer cell immunoglobulin like receptor, three Ig domains and long cytoplasmic tail 1)
- HS3ST3B1 (heparan sulfate-glucosamine 3-sulfotransferase 3B1)
- RUNX3 (RUNX family transcription factor 3)
- KIR2DL2 (killer cell immunoglobulin like receptor, two Ig domains and long cytoplasmic tail 2)
- RNF216 (ring finger protein 216)
- FCER1G (Fc epsilon receptor Ig)
- LILRB1 (leukocyte immunoglobulin like receptor B1)
- IFNG (interferon gamma)
- LILRB2 (leukocyte immunoglobulin like receptor B2)
